Organism: Mus musculus (genes given as human orthologs)
Source: Harmonizome dataset Allen Brain Atlas Adult Mouse Brain Tissue Gene Expression Profiles
Set type: tissue
Association: gene-tissue associations by differential expression of gene across tissues
Measurement: gene expression by in situ hybridization

High expression (1082):
SLC25A43, ATXN1, TRUB1, GLCE, SPMIP10, ALKBH2, SELE, NIPBL, PTBP3, KRT1, VLDLR, POGLUT2, CSTPP1, FNDC3A, PRPF19, CFAP20, OTULINL, SLC25A22, PAK3, NUP43, LMO7, NEURL1, FOXO1, MELK, EIF4G3,
SF3A1, PQBP1, PSMA1, CUL1, FNDC7, AP5M1, MDP1, CNBP, INTS13, SEPTIN6, TCF23, GOLM2, PSMB5, SLC25A26, HINFP, FUT2, C11orf58, MACC1, SAA1, AMIGO3, CFAP119, MTCL3, ERC2, SDC3, SIX1,
CA8, HRAS, SPACA1, METAP2, ST14, SWI5, SLC35G6, MARCKSL1, CRISP2, OTOL1, GABRB1, RAC1, MBD1, SOX8, OGFOD1, MATK, SLITRK5, TRMT2A, DLG5, YLPM1, ERGIC1, PDSS1, POMK, SMPD4, GTF2F2,
P2RY12, CAMK2D, CHIC2, PEX3, SYT13, PXN, SLC44A3, XRCC6, RNF130, PKIG, KDELR1, ACVR2A, KYNU, TCEAL9, BCCIP, TRMT5, CASKIN1, RAB11FIP3, ABTB1, GPRC6A, KIF23, EIF4G1, FBH1, GSPT2, RPRM,
RNPEPL1, PPP2R1A, AFG3L2, SLC44A4, MYBBP1A, AEBP2, GPRIN1, COPS8, RRP7A, CIMAP2, SBSN, TSGA10IP, TMOD2, ZBTB35, VPS26B, VASH1, AP2A2, ITGB8, SLCO2B1, NOL11, TSR3, ATP6AP1, BOP1, PPOX, DCUN1D3,
TXNDC9, ARGLU1, DDX25, FNBP4, TCP1, CEP15, ADCY4, ANKS4B, TRIM24, E2F2, SMOC1, CELF3, SUPT5H, REEP5, CMPK1, ERF, ASIC2, HBS1L, RNF25, YIPF5, TMEM68, SLC2A3, HPS1, ANKZF1, ANGEL2,
MSX2, TIA1, EPHA6, PEA15, GMDS, THOC3, MCOLN2, DNAJB11, SDHAF2, LIMD2, PRPH, AGTR1, MBOAT7, CMTM4, RBM41, HMG20A, ZGPAT, CARM1, PPP2CA, PPP6R3, ARMC7, NDN, ARF4, PRR12, ENTR1,
RHBDD1, PBLD, MED30, TFAP2A, RCC1L, PGBDF, GJB2, NDUFAF3, SH3PXD2B, TFPT, WDR43, CLDN10, LARS1, PAQR3, RFC5, MACIR, HENMT1, CPNE6, SLC25A35, UNC5D, ACY1, NT5DC2, CCDC42, MTSS2, B4GALT3,
CNOT1, ACTL6B, ITPRID1, SMPDL3B, RASGEF1A, SERP2, FSCN1, EIF2B2, PROZ, SCN5A, HINT2, CLSPN, BEX1, TFAP2C, KLK12, ILKAP, NUDCD3, DBN1, KREMEN2, KIN, KCNF1, SELENOT, GORASP1, MRPS18C, ABHD16B,
FCSK, PROC, ELK3, RNF214, PDCD4, EMC4, SLC2A10, RTN4RL1, PLCZ1, ZBTB17, DBNDD2, SQOR, TRIM25, MORN2, IFT122, FTCD, STX12, PRKRIP1, SSTR5, MACO1, RAB27A, ERLIN1, NMT2, SPINT1, NLGN2,
DHRS11, CHL1, SLC25A51, CRISPLD1, GRHL1, SDCBP2, CCDC59, CAPN9, POFUT4, SCN3B, SHCBP1L, SELENOK, LAT2, STAU2, TBPL1, ADGRB3, INPP1, APLN, WDR47, GPS2, RPS7, SEPTIN5, WNT1, NLE1, KBTBD7,
ULK4, TRPC4AP, RBKS, PCDH11X, FBXO16, CLDN19, PIGM, SHMT1, ABCG2, ARSB, HNRNPDL, LOC102288414, PTGER4, CRIM1, RGL1, SLC16A14, KRAS, NANP, GAPVD1, PGM2L1, ZNF366, CHCHD6, ABCA8, FEM1A, HTR3A,
LRRN2, PICK1, VIL1, NEURL4, ALDH18A1, SLC67A1, COL4A1, DMBT1, BAZ1B, AP3M2, LANCL2, TM4SF4, RBM26, DCTPP1, GTF2F1, AIRE, TNFAIP3, SLAIN1, PKIA, DUSP26, DDX24, HSF1, CABIN1, RCC1, PACSIN1,
ANKRD10, FYCO1, BMPR2, RNF121, ALDH6A1, EIF3B, CDK9, LIME1, MTFP1, TSPOAP1, PLD3, AHSG, NOP16, GALNT16, FIZ1, CDRT4, RHBDF2, COMMD3-BMI1, KNG1, NELL2, FILIP1, HNRNPD, TSPAN7, LILRA5, CD2AP,
CRAMP1, SEC16A, CPT1C, CDK7, TMEM218, SWSAP1, E2F4, SORBS2, MARK3, PJA2, MRPL44, AZIN1, AP2S1, SLF2, CER1, FZD3, SLC25A23, STYK1, PRR14, GDF1, EIF2S1, SLC15A1, TMEM9, HLTF, LRRC42,
SUGP2, YAP1, ZNF383, NARS2, TMLHE, MYO5B, EIF5A, EYA2, DENR, FAM241B, MCM3AP, ATP11B, DPY30, TTC4, PRPH2, ATP6V0A2, CIAO3, C4orf17, SDCCAG8, TMIE, LRFN5, PHF12, TSPYL1, ABCC6, IL17B,
PSAP, EIF4G2, SIN3B, WNT9A, CENATAC, CEP170B, ADCY6, BCORL1, CPD, EDC4, MPDU1, CASZ1, PUS10, PSMD10, EVI2B, NKAIN2, CSPG4, ASH1L, MICAL3, KIF11, CLEC11A, PHYHIP, ARHGEF9, CNOT3, UNC119B,
AK5, CRTC2, TRMT1, MYT1L, DBNL, GLRA3, CCDC80, C19orf25, SHTN1, SPATA2L, SNX12, EFNA1, DDI2, TAS1R2, GDF9, CDK19, ULBP1, FANCE, PDE6A, C1orf74, PHTF2, EML6, EMC3, CYP2E1, PPM1J,
NUCKS1, NAA16, ABHD14B, RALGPS2, SGCE, PRR15L, CSE1L, TRAPPC6B, TMEM140, AUP1, NMI, SOST, NUCB2, WDR13, NME3, CYP3A5, ERLEC1, MYH3, EIF4EBP2, UGP2, SLC25A36, NHSL1, SESN3, FGF2, MPHOSPH6,
EEFSEC, N4BP2L1, RXRB, SOX18, SFXN2, CENPN, FOXJ3, POLR2B, H2BC10, TRAM1, VILL, IL1RAPL1, SEC63, TOX3, PPP1R7, PUM3, ADGRL3, BCL9L, ELOVL4, TPRG1, PNCK, ZCCHC18, GSDMA, PEX2, DLGAP1,
GNAT2, TMEM38A, POMGNT2, ZNF239, CSMD3, SERPINA6, MEF2B, GRXCR2, UQCRC2, CDH13, SH2B1, MPP2, TMEM213, PRKCZ, SLURP1, PLXNC1, MMP20, HSD17B10, OLIG2, B4GALT6, FGF13, SYTL1, PKM, ZNRF2, SEZ6L,
SLC7A14, GCC2, BLTP2, PYROXD1, TLCD3A, DHX30, PTPN6, PPM1G, NCOA2, DRP2, USP24, SHMT2, TMEM120B, TRAFD1, ZNF524, HNF4G, ABCA3, USP10, UCP2, CLK4, TRAF1, GNB1L, ANKS1B, MRPS31, SKAP2,
SCGB3A2, GNG7, MED29, KCNE2, S100A5, MEIG1, CRIPT, TRIM28, OLFML3, OSGEP, PADI6, ARHGEF5, ZWINT, LY6H, CWC27, OXTR, KCNV2, OMD, WWP2, CD2BP2, NFXL1, TMUB2, EIPR1, LSM12, RCOR1,
TEX38, SPHKAP, RNF2, CNGA2, SPMIP5, SSR3, CNOT9, NPEPPS, TPM3, F2RL3, POC1A, FJX1, SLC4A10, GINS4, FAM162A, PIF1, KRI1, PAX9, HNRNPUL2, IGF2BP1, IL25, TRIP13, PRKAR1A, SLC43A1, DUSP29,
ZFAND3, STN1, KIAA0825, DUS1L, C5orf52, SYNE4, GRK2, YPEL1, CENPT, CWC22, ESPNL, ANTXRL, BROX, ZBTB7C, PLEKHF2, LENEP, TIPIN, C9orf85, FHIP1A, ALDH3A2, FEM1B, ZDHHC6, SLCO4A1, RAB12, IL24,
CORO1A, ERN2, LYPD1, SLC52A2, KCNC4, CCDC137, SLC25A12, CDHR1, SLC22A12, VDR, PCDHA13, ADGRL2, PLK5, GTF2E1, MOAP1, IMPG2, SENP7, HSPB7, BNIP2, NME8, RPL31, EIF4A3, SMG9, ERICH1, SHC2,
CD200, PDXP, PRKAB1, CMBL, PRELID2, CYP1A2, IGSF8, FKRP, CAMK2B, TRAM1L1, DHX34, ATP4A, SLC35D3, MARVELD3, SF3B3, ELMO3, SMAD3, FBXO45, TRIM27, DNAJC10, CHST15, NUDT16L1, YIPF6, PCDH18, RNF167,
CXCR6, RAD54L, BOLL, PSMD6, IL2RG, RTBDN, COL25A1, ASXL1, B3GALNT1, ANKRD46, NDUFV3, PRKD2, CA4, CPSF6, SLC36A3, IL17RD, STK32C, CXCL16, OLFML2B, MPG, SPZ1, ADCY3, DPCD, DACH1, ANK3,
JUND, BIK, NACA, PLEKHA1, TMEM11, DRC1, XKR8, SEC14L3, AXL, NPY2R, DMRTB1, FBRS, CD96, TMEM183A, MAP3K12, TSPAN10, COL7A1, JDP2, PCSK2, PSD, ZCCHC9, TWF1, TBC1D32, GTF3C1, SLC22A1,
IKZF3, BTBD9, ERBB4, SULT1C2, LDHD, LEFTY1, EIF3D, MOV10, MTARC2, CCRL2, FAM110A, HES5, ZNF638, NUB1, MARCHF1, POU2AF1, EMILIN1, ZNF367, KCNJ16, CROCC, CEP72, NFU1, CCNY, SLC23A1, DCTN2,
SNX22, TERT, DPF2, PFKFB4, ERO1A, TRA2A, GTF2A2, PCNX1, CHST1, STIM1, MANSC1, CRTAP, LRRC57, NCAM2, CLCA1, GCM2, ZNF483, PLEKHF1, YBX1, HNF1B, MUCL3, ATL1, MYO1H, APOBEC3B, SYCP2,
NRROS, TLX1, ARF5, BTN1A1, PGBD1, UBL4A, GNAT3, MTMR6, EPB42, RAPGEF4, ARF6, MTHFS, RSPO3, APOF, DMWD, TMEM116, CD84, CCDC181, ERCC3, PSMB8, PIP5K1B, SPATA32, LPAR2, KCTD4, HMCN1,
C2CD5, DDX46, GNL3L, CDO1, PBX2, CDH16, DCAF15, GBP4, PRELID1, THEMIS, PTPN1, PLSCR4, CRP, MPRIP, SMARCE1, LECT2, ZSWIM3, STOML2, HS3ST1, INTS6L, HAUS3, PARD6B, CAMSAP2, STX1A, MDH1,
TERF1, ITPRIPL1, TIAL1, TPP1, CRTC1, NXPH3, GRIK1, NUDT3, ZHX2, APOOL, SLC30A3, MYH11, RAD51C, PLPPR4, PCK1, NUMA1, RIPOR3, FKBP6, CYP4F22, TRIM65, RPS6KB1, MED17, CCN5, PPP1R1B, MRPL58,
CNOT8, CFAP95, ACKR1, CDC42EP5, CHIA, ACOT8, SPTLC1, NR2F1, ACVR1B, TIMM50, NANS, C8orf33, TAPBPL, COL23A1, DES, SLC31A2, PSPH, RFX3, CAMK2G, CYP8B1, TNPO3, SLC27A1, MRPS17, CDK5, STC1,
RBM34, CTU1, TM4SF5, SNX17, FGD2, GRIPAP1, MYBPC3, FBF1, CD209, SSH3, SSTR1, MIP, USP42, GTF2H1, ATAD1, KDF1, TSSK2, FBLN5, ATP2B4, AJAP1, BCL2L11, KRT23, TNS2, ROBO4, HMOX2,
UGT1A3, NADK, FNDC3B, RASSF1, BMP15, FHL5, STAC2, ZFP57, ERCC1, TRPC7, LRRC25, EPHA5, RREB1, PNISR, FBXO28, RBFOX1, FBLIM1, PTX3, ZNF263, OCEL1, DNAAF3, KLK5, CENPM, KRTAP13-2, RAP2A,
IFT172, CCDC22, CUL9, SP110, ADGRG4, FBXL16, ANKRD26, PNLIPRP2, EPM2A, LSR, PHF23, PRR3, DPM1, ARPC5, XPO7, IL27, WNT8A, MND1, ZNF335, ANXA10, TCEAL5, PDZD11, UBE2O, PRSS21, CNOT6L,
MYLK3, MTFR1L, NLRC3, RBM39, TRPV2, SERPINA10, ZNF25, SCN2A, GDF6, CCDC169, PECR, TSPAN13, HAUS8, TDRD5, C6orf141, TNFAIP6, INHA, ADM, PPP2CB, AREL1, TNNT3, AP3M1, NIPAL2, TMEM17, ATP6V1B1,
HARBI1, CRY2, CLIP1, UVSSA, ABL1, YIPF4, HSD17B4, PWP1, UNC93A, ATG16L1, PCDH17, PDC, SPDEF, ATP6V1C1, NXNL1, CCDC177, GABARAP, EPS15L1, MVP, MIS18BP1, REEP6, SPIB, PCDHB1, TCERG1, MMRN1,
BEX3, FGL2, TIMM17B, POLD2, SLC34A3, PITX3, PCDHA4, RAD51AP1, RIN1, ATF6, MED7, MESP1, SPTBN4, USH1C, DNAJC16, FANK1, CASR, CDC37, ANGPT2, RPS24, ZKSCAN8, PDGFB, GABRA3, RUNX3, PPP1R2,
VEGFC, CD68, LARP1, EIF3G, GABBR1, SCP2, PRXL2C, BIRC5, AP1S1, MELTF, MIOX, ADCY9, KIF15, ADCY5, MDFIC, OOEP, JUN, SIGLEC9, GNB5, FRMD4A, ASF1B, MMP28, LGALSL, CHRNB2, CPA3,
BLTP1, LIM2, AGA, PRSS46P, PAM, DAB1, R3HDM1, ZNF623, MRPL1, EGFR, SCLY, MED26, PIWIL1, CCL22, SHROOM2, IRX1, MSH3, DERL1, RPL27, DPP7, PER3, SARAF, TMEM119, ZNF280B, AP3B1,
RTN1, PLCD3, DBX2, CDHR5, DKC1, RASAL1, CCDC169-SOHLH2

Low expression (516):
LPAR6, H1-6, PHLPP1, CDR2L, OAT, ERVFRD-1, PPARD, GTPBP8, MVB12A, NOC2L, KBTBD12, CADPS, DNAJC11, GYG1, C9orf72, FBXW5, HSPG2, EIF4A2, BPGM, DCAF8, CD109, ATP5F1A, SLC25A39, PNN, OR1J1,
KLHDC8A, DRC4, CYB561D1, ANXA5, RPL7L1, MPPE1, G6PD, PCDHGB3, NR1I2, CYP2F1, SERPINA11, CLUH, SCN4B, SHC1, TSPAN17, KIAA0513, NFASC, PCGF2, COL4A3, PSMD7, LRIF1, MAP3K4, SOD3, DSCC1, AK7,
ISY1-RAB43, TMEM132C, PSTK, CNPPD1, PTAFR, SPAG16, MLPH, ERC1, RIIAD1, NMRAL1, TPST2, PDE7A, DDRGK1, REPS2, SLU7, NPC1, KLHL9, CIZ1, PIEZO1, RUFY2, HIPK3, EMB, SLC16A1, PCDHB11, SNX19,
COPS5, DMAP1, HADHB, HCN2, ANTKMT, PCDHB3, BRDT, TNXB, PPP1R14A, PI4K2A, NUDT18, COL11A2, ADAM9, SEC61B, PNPLA6, PRKCB, MAP7D2, CHODL, TRIM72, UBXN1, FBXO22, PPIE, IWS1, LYPLA1, ZCCHC17,
FAM227A, FAF2, RGS5, BSDC1, COX5A, TUT1, KIF5A, EPPIN, UGT8, ARFGEF3, OMP, IK, ST8SIA1, RAC2, CDC50A, HSPA4, FGF18, ZDHHC9, ARHGAP5, CHCHD3, CLDN5, CYP27A1, TAS2R1, DDIT3, COPA,
TCHP, SCN1A, RPRD1B, GBF1, ARFIP2, TALDO1, TOM1L2, HCN3, PCDH10, TIMM10, C1QL4, ZNF260, CEBPG, PFN1, MAP1A, ADPRM, GOLPH3, CLVS1, GPM6A, GPX4, NDUFAB1, CTSV, STIP1, ARID4B, ARHGEF10L,
HIF1A, NR0B2, WWP1, LLGL1, ABCB9, PDE3A, CNTNAP2, TLCD3B, DEPTOR, IDH3G, TTLL10, OLFM4, MEN1, EEIG1, FOXRED2, INAVA, TNNT1, PSAT1, ENPP1, CCT7, PARPBP, IL6ST, SPTAN1, MTUS1, TSC22D3,
RPL15, CPEB2, SNUPN, MVB12B, GTF2B, METTL26, RUSC1, TSPAN3, CLDN11, ALDOA, TNRC6A, ECI1, UQCR10, SIRT2, PDCL, URGCP, OR8I2, STEAP2, IDH3B, DDR1, ENPP2, HSP90B1, TMEM126B, ATP11A, CPM,
COL27A1, SQSTM1, SIK3, NUS1, SOD1, STARD5, WNK1, OPTC, GPR37L1, ABCA4, SIX6, GPATCH11, RHOA, IARS2, CLTA, KLC4, RPS4Y1, CLSTN2, RABAC1, THADA, IMMP2L, SIAH1, ASTE1, CHML, ICAM1,
SUCLG1, ADAMTSL3, LETM2, CDC25B, CCDC120, MAST2, TAS2R13, PARP3, SPOP, NFIA, TRAP1, TPI1, NIPAL4, ARFGEF2, MOCS2, ZMYND19, SOWAHB, KIF13A, OR10J5, MAP1B, ADISSP, LYRM4, LOC101928991, ACSS2, SAMD10,
TEX35, COPS3, CCP110, CLPB, MCM8, GXYLT1, VEGFB, SNX14, TMEM33, BACC1, SBK3, PPFIA1, CACTIN, PAQR5, FAM78B, NAIF1, KCNJ10, MYO1A, FSD1, TMEM81, ESAM, ISCA2, CENPC, DTD1, CST6,
DRG1, SLAIN2, GBE1, MROH1, EIF3E, VAMP5, FNDC5, TUBA3E, DYRK1B, KIAA0930, TIMM13, DPYSL2, NFATC2, TCIRG1, LRRC8C, C1orf159, INPP5A, EOGT, DOCK11, MAST4, ACTR1A, CGA, MPC2, PTRH1, ZRANB1,
THY1, TMT1A, SEMA4C, WDCP, STK24, FFAR3, GRAMD2B, PAX4, LRRC66, ABCC5, ZNF385A, ZNF91, SAMD3, GINS1, SLC38A5, SPAST, KCNK15, BMF, ZBTB45, SLC71A1, OR13A1, HOXA10, CHCHD10, COX7B, TIRAP,
ALDH2, CCDC61, KCNG1, ADIPOR2, SNX9, COL1A2, OSTF1, RUVBL2, FBXO33, DHX35, NDUFAF8, PGAP3, LSM1, CLEC4D, MAGI2, CALCB, DENND6A, GHITM, AKR1B1, PPP1R10, MAP7D1, ITGBL1, SERINC4, CAPN5, GTSE1,
DYDC1, MKNK1, RAB33A, NAP1L4, APCS, CKAP5, RPAP1, EIF3L, NDUFB5, PHKG2, SCRT1, MRPS11, DMAC2L, SEPTIN4, FBLN2, DNHD1, FGF17, TMEM250, SDCBP, CCSER1, MAP3K9, FASTK, SLC27A4, ING1, NIF3L1,
OPALIN, CAP1, CLIC4, OR52B4, DOCK8, AOPEP, SNPH, KNSTRN, CD55, ANO10, GP9, ZKSCAN2, INTS12, RPS6KB2, SF3B2, COQ10B, SLC35B1, NDRG1, BACH2, SMAD1, N4BP3, ODR4, MRPS9, SYT3, TRNP1,
ADSS1, DCDC2, OSBPL1A, FYB1, EIF1AY, GLRX, ARHGAP21, RDH14, HEATR5B, FOXJ1, CAPN2, SYNPO2L, FPR2, KITLG, PLAU, ADCK5, ACSL6, AZIN2, GP2, ERBB3, WRAP73, KLK6, COL4A4, SLC28A3, GALNTL5,
DAP, AKAP8L, ZSCAN5B, MTSS1, OTUD7B, PDE1C, UNC5B, ASL, RBMS1, CDK16, STXBP3, CHPF, TEKTL1, RNF112, MRS2, PCDHGB7, FN1, PEX13, MYO10, INPP5D, EVI2A, GPX2, ABCF2, RAD50, ATG4A,
FADS6, SYNE1, SLC18A2, SERF2, MAOA, MINAR1, SH2D7, RP9, PFDN5, RRP1B, IFT140, RLIM, RBM18, PALS2, HJV, HSPE1, LRIG3, TSG101, RINL, PCDHB15, POM121L2, C1GALT1C1, SEPTIN7, LOC100507656, PLEKHG3,
GRHL2, ZNF251, SMARCD2, PNPT1, HERPUD1, CLASP2, CENPO, PDIA6, PTCHD1, AGL, CHRDL1, TPRKB, ALPI, PTPRM, ATP5F1C, MIEF2, ATOSB, MKRN3, SNX32, SLC38A2, FBXO24, HMBOX1, MISO1, HADHA, KARS1,
FAM184A, TOP1, DESI1, GAB1, UROD, ELAVL3, CCM2, ATG3, KCNC2, OSBPL7, SRARP, TMTC4, E2F1, PTX4, FHIP2A, NDE1

Gene list: Cortical amygdalar area, posterior part, lateral zone, layer 2
